Organism: Homo sapiens
Source: ChEA3 tissue library, other lower GI
Content: genes co-expressed with the factor in samples of this tissue

Co-expressed genes (300):
GPR42, RP5-972B16.2, AC097533.1, RP11-30M20.1, AC005094.2, CEACAM3, AC008850.3, STIP1P3, RP11-364P2.2, IGLL3P, PROS2P, AC007618.3, RPSAP1, KNOP1P5, AC005251.3, AC004870.5, RP11-452G18.1, RP4-595K12.1, AC093698.1, TCP1P1, ACTB, RP11-144H23.2, CTNNA1P1, ACTBP12, RP1-102E24.1,
RP11-349N19.2, ACTG1P15, RPL35AP30, CIDEA, YBX3P1, RP11-3L10.3, RP11-423E7.1, EEF1A1P33, CRIP3, CTD-2302E22.5, C14orf39, RP11-104D3.2, RPL10AP5, RP11-613M5.1, ACTBP1, RPL35AP3, NCF1B, AP000620.1, RPL29P23, RP11-795F19.5, GOLGA8IP, AC010412.1, AC022405.1, NHLRC1, RPL35AP26,
H3P12, RP11-341D18.6, SELPLG, CFP, AC079250.1, RP3-323K23.3, S1PR4, CARTPT, RP4-816N1.8, PPP1R8P1, HNRNPA1P35, RPL18P11, CH507-236L23.2, CH507-338C24.2, GOLGA6L2, PPIAP29, PCBP3, STAC2, RPL5P23, OR7E39P, RPL37AP8, SMIM45, NUCKS1P1, FFAR3, RPS27AP2,
DMBT1L1, AC105342.1, TMPRSS6, RP11-583F2.1, AC009060.2, UBA52P3, RPL17P45, CTBP1, RP11-756P10.3, RPL18AP16, CD1A, ACTG1P11, ACTG1P2, GOLGA2P9, QRFP, RPL9P18, ARSI, RPL35AP21, SNAI3, REM1, GAPDHP27, CTD-2554C21.1, KRTAP5-8, ZNF653, KLHDC8A,
AC013404.1, AC011530.4, TUBB4BP2, RP3-369A17.6, HOXC5, PIK3R5, TSPYL1, TCF3P1, TBX22, AC018755.18, CTB-133G6.1, GOT2P2, RP11-398J16.1, THEMIS2, RP11-558O12.1, MAPK4, STK11IP, AP000343.1, SPDYE21, FOXI3, HCK, STPG2, MTND4P13, RP11-365F18.1, OSM,
RAB7B, C19orf38, RP11-403P14.1, NCF2, GLULP4, OR1N2, NFAM1, OR1J2, LILRB3, SPI1, RP11-175B9.3, R3HDM2P2, RP11-440D17.6, ANKRD65, HLX, VSIR, HTR7, RP11-373E16.1, CTU1, FAM20C, JAK3, RP11-134E15.2, HMGB3P14, LILRB2, SOCS3,
RPL18P13, SH2D2A, HK3, KLHL34, FERMT3, RP11-507K13.4, RPL5P10, ITGAX, MYO1G, FKBP1B, ITGB2, FGR, CSF3R, RP11-490K7.1, RP1-229K20.5, RP11-353H3.1, RP11-12M9.4, GPSM3, RPL21P18, PLEK, FES, CSDC2, CD93, TREML5P, RPS7P14,
ARHGEF2, SLA, MS4A14, CCR1, POU2F2, CCL3L3, CSF2RB, PPM1F, RBMS2P1, DOK2, ITGAM, CXCL8, MYO1F, MYL6P2, IL18RAP, AQP9, WAS, HMGB1P14, FPR1, RP11-325E5.4, S100B, PTGES, MMP8, NFKBIA, ALOX5,
BIN2, AC093142.2, ZIM2, SLC2A3, S100A9, UNGP1, GPR37L1, S100A8, MCEMP1, SELE, ACSL1, SLC11A1, MLC1, PLCD3, IL1R2, Z83313.1, CD163, ASPRV1, FPR2, RPS3AP12, TIPE2, ZNF575, FGD3, HDHD5, RP11-277P12.6,
CTD-2574D22.6, CHST15, RP11-430L17.1, ADAMTSL5, IL18R1, CCDC184, RP11-163G10.2, PLEKHO2, VSTM1, RP4-576H24.2, CTA-253N17.1, ARHGAP30, AL590235.1, PCARE, HMOX1, ADGRE5, CEBPE, RP11-452K12.6, ADGRG3, RP11-927P21.7, NAMPT, SRRM4, PI15, CXCL5, KCNS1,
SMAP2, RPL7AP4, SIGLEC9, SNN, IRAK3, CEACAM4, PSD, BCL2A1, FCN1, JUNB, LAPTM5, CTB-47B11.1, RP11-51F16.8, PFKFB3, SELL, NCF4, SOCS5P5, AP000281.1, NAMPTP1, SRGN, CORO1A, LYN, ARRDC5, C3AR1, MTCO1P28,
PTGES3L-AARSD1, SIGLEC5, CXCL1, BTBD19, LILRA6, CD177, NPR1, ANXA6, ALOX5AP, HSPD1P6, RP11-120K18.3, AC006539.2, ADAM8, NLRC4, NFE2, RP11-306I1.1, RP4-756H11.5, ZNF784, TREML4, PGLYRP1, HCAR3, SAMSN1, AC004813.1, S100A12, LCP1

Transcription factor: OLIG1 (oligodendrocyte transcription factor 1)
